Organism: Homo sapiens
Source: miEAA, miRTarBase mature

microRNAs (2):
- hsa-let-7e-5p
- hsa-miR-30a-5p

microRNA set: USE1
